Nervous System, Organic Arsenic Poisoning
Homo sapiens, DisGeNET, all sources

UMLS: C0274862
Class: Injury or Poisoning

Score 0.3 or more (62):
AQP9 CD44 CRP ERCC1 ERCC3 ERCC4 GOLGA4 CXCL2 CXCL3 HSPA1B ID2 IL1A IL1B IL1RN INPP5A KCNJ2 KRT10 MT1A MTHFR GADD45B NDUFB8 PNP NR4A2 PDE4B PFKFB3
PTX3 RFX3 RGS1 ATXN7 CCL4 CCL20 SFPQ SKIL SOD2 SRP68 SSBP1 TRAPPC10 TNF TNFAIP6 TP53 UBE2E1 PIAS1 USO1 IER3 USP13 CCRL2 CD83 MINPP1 AKAP9 ZNF267
N4BP2L2 RUFY3 TNIK TRA2A SOX18 ZFAND6 ZNF331 PELI1 AS3MT TAF1D MIR145 CCL3L3
